SRSF9 (Homo sapiens): relations recorded in curated interaction databases

SRSF9 interacts with ACE2 (BioGRID) [PMID 34709727, 36057605]; ACTA1 (BioGRID) [PMID 35831314]; ANLN (BioGRID) [PMID 31586073]; APEX1 (BioGRID) [PMID 28986522]; APP (BioGRID) [PMID 21832049]; AR (BioGRID) [PMID 35785414]; ATF1 (BioGRID) [PMID 21988832, 29884807, 35271311]; BARD1 (BioGRID) [PMID 22990118]; BCLAF1 (IntAct/BioGRID) [PMID 26496610]; BIRC3 (BioGRID) [PMID 30948266]; BMI1 (IntAct/BioGRID) [PMID 34316702]; BRD2 (BioGRID) [PMID 30554943]; BRD3 (BioGRID) [PMID 30554943, 31753913]; BRD4 (BioGRID) [PMID 30554943, 31239290, 32416067]; BRDT (BioGRID) [PMID 30554943]; BSG (BioGRID) [PMID 34709727]; C1QBP (BioGRID/HPRD) [PMID 10022843]; CAND1 (IntAct/BioGRID) [PMID 21145461]; CCDC8 (BioGRID) [PMID 24711643]; CCNF (BioGRID) [PMID 36114006]; CDC14B (BioGRID) [PMID 27432908]; CDC5L (BioGRID) [PMID 29395067]; CDK9 (BioGRID) [PMID 26209609]; CFTR (IntAct/BioGRID) [PMID 26618866, 36012204]; CHCHD1 (BioGRID) [PMID 32877691].
SRSF9 interacts with CHD4 (BioGRID) [PMID 28977666]; CHMP4C (BioGRID) [PMID 31586073]; CIT (BioGRID) [PMID 31586073]; CLEC4E (BioGRID) [PMID 34709727]; CPSF6 (BioGRID) [PMID 35271311]; CTSL (BioGRID) [PMID 34709727]; CUL3 (IntAct/BioGRID) [PMID 21145461]; CUL7 (BioGRID) [PMID 24711643, 31343991]; DCPS (BioGRID) [PMID 29478914]; DDB1 (BioGRID) [PMID 22939629]; DDRGK1 (BioGRID) [PMID 32807901]; DDX21 (BioGRID) [PMID 35271311]; DDX3X (BioGRID) [PMID 22939629]; DDX41 (IntAct) [PMID 25920683]; DDX60 (IntAct/BioGRID) [PMID 30833792]; DOT1L (BioGRID) [PMID 35850772]; DUSP11 (BioGRID/HPRD) [PMID 9685386]; DUX4 (IntAct/BioGRID) [PMID 26816005]; DYNC1H1 (BioGRID) [PMID 22939629, 35831314]; DYNC1I2 (BioGRID) [PMID 35831314]; ECT2 (BioGRID) [PMID 31586073]; EED (BioGRID) [PMID 24457600]; EEF1B2 (BioGRID) [PMID 22939629]; EEF1G (BioGRID) [PMID 22939629]; EIF4A3 (IntAct/BioGRID) [PMID 23084401, 29395067].
SRSF9 interacts with EIF4B (BioGRID) [PMID 29228324]; ELAVL1 (BioGRID) [PMID 19322201, 29395067]; EP300 (BioGRID) [PMID 33742100]; EPPK1 (BioGRID) [PMID 22939629]; ESR2 (BioGRID) [PMID 29509190]; EWSR1 (BioGRID) [PMID 24999758]; EZH2 (BioGRID) [PMID 24457600, 36517590]; FBXW7 (BioGRID) [PMID 33658012]; FGFR2 (IntAct/BioGRID) [PMID 35384245]; FLNC (BioGRID) [PMID 22939629]; FN1 (IntAct/BioGRID) [PMID 19738201]; FOXA1 (BioGRID) [PMID 27926873, 30572598]; FUS (BioGRID) [PMID 21988832, 29884807, 35271311]; FXR1 (BioGRID) [PMID 35194031]; FZR1 (BioGRID) [PMID 33306668]; G3BP1 (IntAct) [PMID 34901782]; GFM2 (BioGRID) [PMID 32877691]; GINS4 (BioGRID) [PMID 22939629]; GNPDA1 (HPRD) [PMID 11118435]; GRSF1 (BioGRID) [PMID 32877691]; GRWD1 (BioGRID) [PMID 29991511]; GTF2F1 (BioGRID) [PMID 22939629]; GTF2I (BioGRID) [PMID 22939629]; H1-6 (IntAct/BioGRID) [PMID 24981860]; H4C1 (BioGRID) [PMID 30804502].
SRSF9 interacts with H4C11 (BioGRID) [PMID 30804502]; H4C12 (BioGRID) [PMID 30804502]; H4C13 (BioGRID) [PMID 30804502]; H4C14 (BioGRID) [PMID 30804502]; H4C15 (BioGRID) [PMID 30804502]; H4C16 (BioGRID) [PMID 30804502]; H4C2 (BioGRID) [PMID 30804502]; H4C3 (BioGRID) [PMID 30804502]; H4C4 (BioGRID) [PMID 30804502]; H4C5 (BioGRID) [PMID 30804502]; H4C6 (BioGRID) [PMID 30804502]; H4C8 (BioGRID) [PMID 30804502]; H4C9 (BioGRID) [PMID 30804502]; HABP4 (IntAct/BioGRID) [PMID 19523114]; HDAC2 (BioGRID) [PMID 22939629]; HDLBP (BioGRID) [PMID 36244648]; HMGA1 (BioGRID) [PMID 35271311]; HNRNPA1 (BioGRID) [PMID 34079125]; HNRNPA2B1 (BioGRID) [PMID 22939629]; HNRNPDL (BioGRID) [PMID 22939629]; HNRNPF (BioGRID) [PMID 35831314]; HNRNPR (BioGRID) [PMID 17643375]; HNRNPUL1 (IntAct/BioGRID) [PMID 22365833]; HSP90B1 (BioGRID) [PMID 26344197]; IL7R (BioGRID) [PMID 23151878].
SRSF9 interacts with ITGA4 (BioGRID) [PMID 22623428]; ITGB5 (BioGRID) [PMID 21988832]; JUN (IntAct) [PMID 25609649]; KIF14 (BioGRID) [PMID 31586073]; KIF20A (BioGRID) [PMID 31586073]; KIF23 (BioGRID) [PMID 31586073]; KMT5A (IntAct/BioGRID) [PMID 24981860]; L1TD1 (IntAct) [PMID 25702638]; LARP1 (BioGRID) [PMID 35831314]; LIN28A (IntAct) [PMID 34816099]; LMNA (BioGRID) [PMID 25948554]; LTK (IntAct/BioGRID) [PMID 35384245]; MACROH2A1 (BioGRID) [PMID 28242625]; MAFB (BioGRID) [PMID 31822558]; MAGOH (IntAct/BioGRID) [PMID 23084401]; MAP1LC3A (IntAct) [PMID 20562859]; MAP4K2 (BioGRID) [PMID 32640226]; MATR3 (IntAct/BioGRID) [PMID 26496610, 29511296]; MBTD1 (IntAct/BioGRID) [PMID 24981860]; MCM3 (BioGRID) [PMID 35831314]; MCMBP (BioGRID) [PMID 35831314]; MDC1 (BioGRID) [PMID 22990118]; MECOM (BioGRID) [PMID 30462309]; MEN1 (BioGRID) [PMID 35850772]; METTL14 (IntAct/BioGRID) [PMID 29507755].
SRSF9 interacts with MRPL18 (BioGRID) [PMID 24981860]; MRPL19 (BioGRID) [PMID 24981860]; MRPL4 (BioGRID) [PMID 24981860]; MRPL44 (BioGRID) [PMID 24981860]; MRPS26 (BioGRID) [PMID 22939629]; MTERF3 (BioGRID) [PMID 32877691]; MTRFR (BioGRID) [PMID 32877691]; MYC (BioGRID) [PMID 29467282, 35013218, 36424410]; MYCN (BioGRID) [PMID 35013218]; NCBP1 (IntAct/BioGRID) [PMID 17643375, 32960270]; NCBP2 (IntAct) [PMID 32960270]; NCBP3 (IntAct) [PMID 32960270]; NKAPD1 (IntAct/BioGRID) [PMID 28514442]; NOL3 (BioGRID/HPRD) [PMID 10196175]; NR2C2 (BioGRID) [PMID 30463901]; NR3C1 (BioGRID) [PMID 28611094]; NRP1 (BioGRID) [PMID 34709727]; NTRK1 (BioGRID) [PMID 25921289]; NUP37 (IntAct/BioGRID) [PMID 24981860]; NUPR1 (BioGRID) [PMID 32780723]; OASL (IntAct/BioGRID) [PMID 30833792]; OBSL1 (BioGRID) [PMID 24711643]; ODF2 (IntAct) [PMID 35709258]; PABPC1 (BioGRID) [PMID 29395067]; PABPC5 (BioGRID) [PMID 33961781].
SRSF9 interacts with PAIP2 (BioGRID) [PMID 29395067]; PAXIP1 (BioGRID) [PMID 22990118]; PPIE (BioGRID) [PMID 27684187]; PRC1 (BioGRID) [PMID 31586073]; PRKCA (BioGRID) [PMID 35831314]; PRKN (BioGRID) [PMID 24244333]; PRNP (BioGRID) [PMID 36543142]; PSMC5 (BioGRID) [PMID 35831314]; PTPN11 (IntAct) [PMID 35384245]; PYHIN1 (BioGRID) [PMID 28077445]; RAF1 (BioGRID) [PMID 36244648]; RB1CC1 (BioGRID) [PMID 34226595]; RBM14 (BioGRID) [PMID 35271311]; RBM39 (BioGRID) [PMID 28302793, 35271311]; RBM42 (BioGRID) [PMID 35271311]; RBMX (IntAct/DIP/BioGRID) [PMID 21399644, 32296183, 35271311, 35831314]; RBMY1A1 (HPRD) [PMID 10823932]; RBMY1C (HPRD) [PMID 10823932]; RC3H1 (BioGRID) [PMID 30209976]; RC3H2 (BioGRID) [PMID 30209976]; RCHY1 (BioGRID) [PMID 34091597]; RECQL4 (BioGRID) [PMID 29229926]; REST (BioGRID) [PMID 27976729]; RIGI (BioGRID) [PMID 32513696]; RIOK1 (BioGRID) [PMID 21081503].
SRSF9 interacts with RNF2 (BioGRID) [PMID 24457600]; RNF31 (BioGRID) [PMID 27545878]; RNF40 (BioGRID) [PMID 35271311]; RNF43 (BioGRID) [PMID 35676246]; RNPS1 (IntAct/BioGRID) [PMID 32296183]; ROR1 (IntAct/BioGRID) [PMID 35384245]; RPS16 (BioGRID) [PMID 35271311]; RYBP (IntAct) [PMID 34316702]; SAFB (HPRD) [PMID 11118435]; SF3A1 (BioGRID) [PMID 35271311]; SF3A2 (IntAct/BioGRID) [PMID 17332742]; SF3A3 (BioGRID) [PMID 22939629]; SF3B2 (BioGRID) [PMID 22939629]; SHANK3 (IntAct/BioGRID) [PMID 21653829]; SLFN11 (BioGRID) [PMID 33863777]; SMIM20 (BioGRID) [PMID 22939629]; SNIP1 (IntAct/BioGRID) [PMID 26186194, 28514442, 30404004, 33961781]; SNRNP70 (BioGRID) [PMID 22939629, 29802200]; SNRPA (BioGRID) [PMID 35271311]; SNRPB (BioGRID) [PMID 35271311]; SNRPC (BioGRID) [PMID 35271311]; SNRPF (BioGRID) [PMID 35271311]; SOX2 (BioGRID) [PMID 34732716]; SREK1 (BioGRID) [PMID 14559993]; SRPK2 (IntAct/BioGRID) [PMID 23602568].
SRSF9 interacts with SRSF1 (IntAct/BioGRID) [PMID 19116412, 19523114, 26344197]; SRSF10 (BioGRID) [PMID 24981860]; SRSF11 (BioGRID) [PMID 22939629, 33961781]; SRSF2 (BioGRID) [PMID 26344197]; SRSF3 (BioGRID) [PMID 26344197]; SRSF6 (BioGRID) [PMID 26344197, 35831314]; SRSF7 (BioGRID) [PMID 26344197, 33961781]; SSRP1 (BioGRID) [PMID 35271311]; STIP1 (BioGRID) [PMID 33239621]; SUZ12 (BioGRID) [PMID 24457600]; TBRG4 (BioGRID) [PMID 32877691]; TDRD3 (BioGRID) [PMID 29395067]; TDRD5 (IntAct/BioGRID) [PMID 24981860]; THOC1 (BioGRID) [PMID 29395067]; TNIP2 (BioGRID) [PMID 27609421]; TNPO3 (BioGRID) [PMID 35271311]; TOP1 (BioGRID) [PMID 35271311]; TOP3B (BioGRID) [PMID 34709727]; TRA2A (BioGRID) [PMID 24981860]; TRA2B (IntAct/DIP/BioGRID/HPRD) [PMID 11875052, 21399644, 26344197, 32296183, 35831314]; TRIM31 (BioGRID) [PMID 34650049]; TRIM67 (BioGRID) [PMID 36215168]; TRUB2 (BioGRID) [PMID 32877691]; U2AF2 (BioGRID) [PMID 22939629, 26641092]; UBE3A (BioGRID) [PMID 22939629].
SRSF9 interacts with UFL1 (BioGRID) [PMID 32807901]; UNC119B (BioGRID) [PMID 22939629]; VASP (BioGRID) [PMID 22939629]; VCAM1 (IntAct/BioGRID) [PMID 19738201, 22623428]; XRN2 (BioGRID) [PMID 29395067]; YBX1 (BIND/IntAct/BioGRID/HPRD) [PMID 12604611, 24981860]; YTHDC1 (HPRD) [PMID 11118435]; ZC3H18 (IntAct/BioGRID) [PMID 29298432]; ZRANB1 (BioGRID) [PMID 35944360].
SRSF9 is in a complex with ACIN1 (CORUM) [PMID 12226669]; ALYREF (CORUM) [PMID 12226669]; AQR (CORUM) [PMID 12226669]; BCAS2 (CORUM) [PMID 12226669]; BUD13 (CORUM) [PMID 12226669]; BUD31 (CORUM) [PMID 12226669]; CACTIN (CORUM) [PMID 12226669]; CD2BP2 (CORUM) [PMID 12226669]; CDC40 (CORUM) [PMID 12226669]; CDC5L (CORUM) [PMID 12226669]; CDK12 (CORUM) [PMID 12226669]; CFAP20 (CORUM) [PMID 12226669]; CIRBP (CORUM) [PMID 12226669]; CPSF6 (CORUM) [PMID 12226669]; CRNKL1 (CORUM) [PMID 12226669]; CTNNBL1 (CORUM) [PMID 12226669]; CWC15 (CORUM) [PMID 12226669]; CWC22 (CORUM) [PMID 12226669]; DDX17 (CORUM) [PMID 12226669]; DDX23 (CORUM) [PMID 12226669]; DDX39B (CORUM) [PMID 12226669]; DDX3X (CORUM) [PMID 12226669]; DDX41 (CORUM) [PMID 12226669]; DDX46 (CORUM) [PMID 12226669]; DDX5 (CORUM) [PMID 12226669].
SRSF9 is in a complex with DHX15 (CORUM) [PMID 12226669]; DHX16 (CORUM) [PMID 12226669]; DHX38 (CORUM) [PMID 12226669]; DHX8 (CORUM) [PMID 12226669]; DHX9 (CORUM) [PMID 12226669]; DNAJC8 (CORUM) [PMID 12226669]; EFTUD2 (CORUM) [PMID 12226669]; EIF4A3 (CORUM) [PMID 12226669]; ESS2 (CORUM) [PMID 12226669]; HTATSF1 (CORUM) [PMID 12226669]; IGF2BP3 (CORUM) [PMID 12226669]; IK (CORUM) [PMID 12226669]; ISY1 (CORUM) [PMID 12226669]; LSM2 (CORUM) [PMID 12226669]; LSM3 (CORUM) [PMID 12226669]; LSM4 (CORUM) [PMID 12226669]; LSM6 (CORUM) [PMID 12226669]; LSM7 (CORUM) [PMID 12226669]; LUC7L3 (CORUM) [PMID 12226669]; MAGOH (CORUM) [PMID 12226669]; MFAP1 (CORUM) [PMID 12226669]; MOV10 (CORUM) [PMID 12226669]; MTREX (CORUM) [PMID 12226669]; NCBP1 (CORUM) [PMID 12226669]; NCBP2 (CORUM) [PMID 12226669].
SRSF9 is in a complex with NUDT21 (CORUM) [PMID 12226669]; PABPC1 (CORUM) [PMID 12226669]; PAXBP1 (CORUM) [PMID 12226669]; PLRG1 (CORUM) [PMID 12226669]; PPIE (CORUM) [PMID 12226669]; PPIH (CORUM) [PMID 12226669]; PPIL1 (CORUM) [PMID 12226669]; PPIL2 (CORUM) [PMID 12226669]; PPIL3 (CORUM) [PMID 12226669]; PPM1G (CORUM) [PMID 12226669]; PPWD1 (CORUM) [PMID 12226669]; PRP4K (CORUM) [PMID 12226669]; PRPF18 (CORUM) [PMID 12226669]; PRPF19 (CORUM) [PMID 12226669]; PRPF3 (CORUM) [PMID 12226669]; PRPF31 (CORUM) [PMID 12226669]; PRPF4 (CORUM) [PMID 12226669]; PRPF40A (CORUM) [PMID 12226669]; PRPF6 (CORUM) [PMID 12226669]; PRPF8 (CORUM) [PMID 12226669]; PUF60 (CORUM) [PMID 12226669]; RBM15 (CORUM) [PMID 12226669]; RBM17 (CORUM) [PMID 12226669]; RBM22 (CORUM) [PMID 12226669]; RBM25 (CORUM) [PMID 12226669].
SRSF9 is in a complex with RBM39 (CORUM) [PMID 12226669]; RBM8A (CORUM) [PMID 12226669]; RNPS1 (CORUM) [PMID 12226669]; SART1 (CORUM) [PMID 12226669]; SF1 (CORUM) [PMID 12226669]; SF3A1 (CORUM) [PMID 12226669]; SF3A2 (CORUM) [PMID 12226669]; SF3A3 (CORUM) [PMID 12226669]; SF3B1 (CORUM) [PMID 12226669]; SF3B2 (CORUM) [PMID 12226669]; SF3B3 (CORUM) [PMID 12226669]; SF3B4 (CORUM) [PMID 12226669]; SF3B6 (CORUM) [PMID 12226669]; SLU7 (CORUM) [PMID 12226669]; SMNDC1 (CORUM) [PMID 12226669]; SMU1 (CORUM) [PMID 12226669]; SNRNP200 (CORUM) [PMID 12226669]; SNRNP27 (CORUM) [PMID 12226669]; SNRNP40 (CORUM) [PMID 12226669]; SNRNP70 (CORUM) [PMID 12226669]; SNRPA (CORUM) [PMID 12226669]; SNRPA1 (CORUM) [PMID 12226669]; SNRPB (CORUM) [PMID 12226669]; SNRPB2 (CORUM) [PMID 12226669]; SNRPC (CORUM) [PMID 12226669].
SRSF9 is in a complex with SNRPD1 (CORUM) [PMID 12226669]; SNRPD2 (CORUM) [PMID 12226669]; SNRPD3 (CORUM) [PMID 12226669]; SNRPE (CORUM) [PMID 12226669]; SNRPF (CORUM) [PMID 12226669]; SNRPG (CORUM) [PMID 12226669]; SNU13 (CORUM) [PMID 12226669]; SNW1 (CORUM) [PMID 12226669]; SPEN (CORUM) [PMID 12226669]; SRRM1 (CORUM) [PMID 12226669]; SRRM2 (CORUM) [PMID 12226669]; SRRT (CORUM) [PMID 12226669]; SRSF1 (CORUM) [PMID 12226669]; SRSF11 (CORUM) [PMID 12226669]; SRSF2 (CORUM) [PMID 12226669]; SRSF3 (CORUM) [PMID 12226669]; SRSF4 (CORUM) [PMID 12226669]; SRSF5 (CORUM) [PMID 12226669]; SRSF6 (CORUM) [PMID 12226669, 15695522]; SRSF7 (CORUM) [PMID 12226669]; SYF2 (CORUM) [PMID 12226669]; TCERG1 (CORUM) [PMID 12226669]; TFIP11 (CORUM) [PMID 12226669]; THOC1 (CORUM) [PMID 12226669]; THOC2 (CORUM) [PMID 12226669].
SRSF9 is in a complex with THOC3 (CORUM) [PMID 12226669]; THOC5 (CORUM) [PMID 12226669]; THOC6 (CORUM) [PMID 12226669]; THOC7 (CORUM) [PMID 12226669]; TRA2B (CORUM) [PMID 12226669, 15695522]; TRIR (CORUM) [PMID 12226669]; TXNL4A (CORUM) [PMID 12226669]; U2AF1 (CORUM) [PMID 12226669]; U2AF2 (CORUM) [PMID 12226669]; U2SURP (CORUM) [PMID 12226669]; USP39 (CORUM) [PMID 12226669]; VIRMA (CORUM) [PMID 12226669]; WBP11 (CORUM) [PMID 12226669]; WTAP (CORUM) [PMID 12226669]; XAB2 (CORUM) [PMID 12226669]; ZNF207 (CORUM) [PMID 12226669].